ELF5 (E74 like ETS transcription factor 5)
Homo sapiens, ChEA3 tissue library, osteoblast

Content: genes co-expressed with the factor in samples of this tissue

Co-expressed genes (300):
RP11-229P13.2, CFAP144P1, PRR34, L3MBTL4, GIMAP2, KLK2, C16orf54, CCDC148, HES2, MTND2P12, SLC25A53, NDUFB1, DOCK8-AS1, AC007040.11, VIL1, SPIB, C5orf63, RP11-58E21.1, RP11-641C17.4, RP11-356I18.1, H3C8, H2BC11, CSKMT, OR5BD1P, TRPM6,
LCN15, SV2C, RP11-570L14.1, ARIH2OS, RP3-499B10.3, TMEM78, SACK1A, ZNF3, DSCR4, RP11-820K3.3, HMGB1P17, POU2F3, RP11-380D15.2, RP11-44M6.3, AC016712.1, MIX23, BTBD17, AC092933.4, RAB13, OR1I1, USP17L6P, RP3-472M2.2, SMIM8, PIN4, MRPL42,
NANOGP1, NCR1, PROP1, SLIRP, BBIP1, TSGA13, DCLRE1C, KRT8P7, TSLIG1, CTRC, SPATA31D4, TEX101, PRAMEF33, RBM47, POTEG, KIAA1210, H1-3, OTOP2, OR4F17, GCNT1P5, MAB21L4, CFAP299, CA14, SLC25A21, RP1-296G17.3,
ECEL1P1, HOGA1, CMC1, MRPS22, ACYP1, GPM6A, CLEC2B, PES1P1, MYO1F, PRR23C, OR7E156P, HNRNPA1L3, NME7, ACSL6, SLC2A4, RPL22L1, RP11-54C4.2, OLA1P2, BORCS8, DNAJC19, SEC14L3, UQCRB, COX6C, PCNPP2, CH17-472G23.2,
AC093826.1, B3GALT1, TAAR4P, OARD1, DEMA1, TPRKB, MRPS17, TCERG1L, CTD-2026D20.3, CATIP, KNG1, RND1, MS4A10, NPM1P11, RP11-398J16.1, MRPS18C, MKRN9P, CENPW, RPS27L, HNRNPA1P3, CDKN3, CDC26, TP53AIP1, MRPL57, IHO1,
RP11-648O15.1, RHOH, FOXA2, MCMDC2, LMOD3, APIP, RP11-506B6.7, BOLA2B, CRIPT, WNT10A, PFDN6, RP11-66N5.2, CINP, CEACAM8, IGLV2-23, HSPE1, PECAM1, GCHFR, ENY2, IFT22, IGHVII-28-2, DBIL5P, PTRHD1, FUT2, ITIH1,
ARMCX7P, ITGA2B, ERN2, FMC1, ZRSR2, LRRC74BNL, OAZ3, LRAT, BPIFA2, SNRPE, RP11-390M11.1, IGKV1D-17, EFCAB11, PAIP2B, RP11-106D4.3, MND1, RP11-395C17.1, RBIS, RGS6, UQCC5, H2AC25, CCDC88B, NDUFB3, IGHG1, GCSH,
RPL23AP36, VENTXP4, PET100, MRPL40, SSX2, SEM1, TATDN3, TMBIM7P, MAS1, HMGN5, MEIOC, ETNPPL, EXOSC3, PIGFP2, RP11-613M5.2, RP13-726E6.2, WDR74, BOLA3, AC090498.1, MRPL15P1, MNS1, SELENOK, ADGRE1, RAD51C, GPR82,
ZNF157, MTHFD2L, RIDA, TZMP1, RP11-434D2.9, ZNF101, RP11-123C21.1, SMIM10L1, RP11-266I3.1, ZCCHC9, RPL26, LRG1, OR4C3, SNRPF, RGS9, WASHC2EP, WNT4, H2BC9, FBXO48, SERPINA2, MARVELD3, HHATL, STPG4, NUDT6, C1orf167,
DSG3, FCAMR, LIM2, DBI, C22orf39, STKLD1, RPL36AL, OR2T35, OR1D3P, NDUFAF8, RP11-583F24.3, BIN2, ATP5MK, ISOC2, CCDC38, MRPS28, SREK1IP1, PDCD5, GAPDHP51, TVP23C, C19orf81, ITGB3BP, LSM5, PFDN4, COX17,
OR1E3, RP11-693I21.1, RPL19P18, TATDN1, LLPH, RP11-38O14.5, MAGOHB, TMA7, RPL31, SELENOH, CCDC60, SLC22A6, AAMDC, UGT2B27P, AP001052.1, CFAP68, TUBB8P4, CRYBB2P1, VCF2, ROMO1, TRPM5, PDCD6IPP2, ATP5MJ, SCRT2, NDUFB7,
TRIM7, PRAP1, PCDHB1, SPAG16, RPL7P61, SH2D6, CMC2, SUGCT, CCDC34, KBTBD12, RPL41, SNRPG, YBEY, GTF2H5, RPS24, TCF23, C8orf88, SYF2, GNGT2, RPL37, ATP5IF1, LSM3, C16orf95, NSA2, BCAS2
